Organism: Danio rerio
Source: Gene Ontology annotations
Aspect: biological process
Evidence codes: IEA electronic annotation

Genes annotated directly (1):
- castor1 (cytosolic arginine sensor for mTORC1 subunit 1): involved in, IEA

GO term: cellular response to L-arginine
Any process that results in a change in state or activity of a cell (in terms of movement, secretion, enzyme production, gene expression, etc.) as a result of a L-arginine stimulus.
Identifier: GO:1903577
Parent terms: is a cellular response to amino acid stimulus; is a cellular response to nitrogen compound; is a cellular response to oxygen-containing compound; is a response to L-arginine
